# Dynein arm defect of respiratory motile cilia

Organism: Homo sapiens
Source: Human Phenotype Ontology gene annotations

An anomaly of the dynein arms of motile cilia. This feature is usually appreciated by electron microscopy.

Genes with this phenotype in their diseases (2):
- DNAAF19 (dynein axonemal assembly factor 19): primary ciliary dyskinesia 17 (OMIM:614679, 6/6)
- SPAG1 (sperm associated antigen 1): primary ciliary dyskinesia 28 (OMIM:615505, 14/14)

Further genes annotated to more specific terms (17):
CCDC39 CFAP298 CFAP300 DNAAF1 DNAAF11 DNAAF3 DNAAF5 DNAH7 DNAH9 DNAI1 DNAI2 DNAL1 NME8 ODAD1 ODAD3 TTC12 ZMYND10

Identifier: HP:0012255
Parent terms: is a Abnormal respiratory motile cilium morphology
Child terms with annotated genes: Absent/shortened dynein arms (17)
